# sphingomyelin phosphodiesterase activator activity

Organism: Danio rerio
Source: Gene Ontology annotations
Aspect: molecular function
Evidence codes: IBA biological aspect of ancestor

Binds to and increases the activity of the enzyme sphingomyelin phosphodiesterase.

Genes annotated directly (1):
- nsmaf (neutral sphingomyelinase (N-SMase) activation associated factor): enables, IBA

Identifier: GO:0016230
Synonyms: neutral sphingomyelinase activator
Parent terms: is a lipase activator activity
